Organism: Homo sapiens
Source: KEA3, STRING library
Content: functional partners from STRING

Associated proteins (758):
PPM1E, RHOD, MAPK12, INSRR, RASD2, ITSN1, PTPN22, IFNAR2, INHBA, CFL1, BUB1B-PAK6, PIM2, RASGRP1, ERLEC1, PKLR, PTPRC, ARL17A, MRAS, RHEB, UBA7, NME8, INPP5E, NFYB, CBLC, NHERF1,
OCRL, FLII, CDK3, YWHAB, CNKSR2, TLR9, PTPN12, AGRN, PTPN23, LNX1, STAT3, IRS4, RGS7, ARL5B, ARL11, RERG, NMRK1, RHOT1, SLC11A1, ARL15, SHD, DIRAS3, RHOA, CHRNB3, PTPN9,
PTPRQ, INS-IGF2, HTR3C, KIAA1614, PTPRH, UBE2D2, XRCC3, RAB11B, ARL14, PRKG1, FKBP5, PTPRF, ERAS, MDK, PTPN6, SYNJ1, PTPN14, SPNS3, FLT3, NUMB, RALA, RHOJ, HERC6, RALGPS1, PAK2,
LCTL, VPS35, DAB1, RGS16, PTPRM, DIRAS2, INHA, YWHAQ, DOK5, BMP2, RASL10A, UBE2C, KIRREL1, PRKG2, RAP2C, HACE1, NIM1K, RAP2A, BIRC6, TEN1-CDK3, PTPRA, DOK4, UBE2E2, GYS2, FAM174C,
PDP1, SOS2, ATAD2B, PP2D1, CHRNA3, DOK1, RHOBTB2, SIL1, CHRNE, PARD6G, UBE2N, NRAS, BMP7, PTPN2, KIFC2, DIRAS1, CLIC4, UBE2D4, BMP8A, PTPN4, RASD1, PTPRN, HTR3E, MPI, RAB2A,
PAK1, HSPG2, DOK6, TTN, PPP6C, TAB1, FKBP2, FKBP10, PAPLN, PROKR1, ZACN, RASA4, TSSK2, UBE2S, PTPRN2, CBLB, CASK, PPM1G, SHF, PPP2CB, ARF1, CD4, EFNB2, PRKAA2, PNPT1,
RND2, NHERF2, PIM1, RPL10L, JUNB, PTPN18, ETNK2, CRK, PARK7, RANBP2, USH1C, GAK, ARL3, VAV3, SLC11A2, TRIM23, PPM1F, UBE2W, DERL2, RHOU, DUSP9, GTF2A2, UBE2B, PLCH2, RAB39A,
PIDD1, PARD3B, KIF13A, GATA1, CPLANE2, FKBP7, MPDZ, TGFB1, FN1, WAS, SEC31A, KDM6A, PLCB3, PTPRS, INSR, ETNK1, ARL4C, RGS20, IGHV3-11, RHOF, ANKHD1, TGFB3, STAT1, PIGA, GUCA1A,
GDF1, RASL11B, EFNA3, IRS1, PAK3, PHLPP2, PLEKHG4B, RGS12, PARD6B, CHRNA4, KRAS, CSNK1A1, FOXD3, RGS21, VEPH1, RND1, PTPRD, PLCE1, PPP5C, RAB42, HTR3B, DOK3, PLCB1, GRAPL, CLIC3,
DUSP7, DOCK2, RGS14, GRM5, MPP1, KLC1, ESRRG, SPRY2, RASL11A, TGFB2, BMP15, UBE2Z, RASGRF2, ALK, GRID2IP, PARD6A, PTPN20, RAC1, TRIB1, NFYA, VAV1, PLCL2, ACVR1B, GDF10, PATJ,
RASA2, NODAL, LNX2, RAC2, INPP5D, MYCBP2, YWHAG, PLCD3, IGHV3-15, IL16, PLCG1, STAT5B, GRM3, EFNB3, AXIN2, JUND, TP53RK, RGS9, UBE2E1, SGK3, NHERF4, RRAS, PALS2, MRPL55, DVL2,
TRIB2, RALGPS2, MIB2, PTPN3, FKBP3, ALKAL1, A1BG-AS1, MAPK6, PRKAB1, NUMBL, HSPBP1, HSP90B1, EFNA1, IGLL5, PDZD2, PLCB4, GRM6, ARL6, GUCA1B, MAPK1, DELE1, TMED10, GATA2, PPEF2, RASL10B,
DAB2, LEFTY1, MPV17, RHOT2, GEM, PTPRJ, YWHAZ, IPCEF1, RGS8, PLCZ1, APBB1IP, PPP5D1P, PTPN13, LRRK2, RND3, PPM1N, DOK7, RGS19, EFNA5, CHRNG, RERGL, PPM1D, CASR, MRPL16, MAPK14,
VAV2, ERRFI1, STRN, RGS2, RHOBTB1, ANKRD17, WDR64, GRM1, RESP18, MIB1, INPP5J, TAS1R3, MX2, CHRNA6, GDF9, PPM1B, PPM1A, UBE2L3, PTPRG, SCD5, IFNAR1, RABL2B, PTPRR, MSTN, SEC61B,
LRGUK, TAF7, PTK7, PDPK1, MAPK15, AXIN1, GRAP, INHBE, TBKBP1, ALG1L2, PPP4C, TRAF1, MAGI3, RHBDL3, IGF1, ATXN2L, GDF11, STAT5A, FKBP1A, UBE2U, RASGRP4, PASK, PIM3, CLIC1, SHC4,
IRF9, DOK2, LRIT3, CHRNB2, PTPN21, PTN, FKBP9, RAF1, ALKAL2, MELK, PDGFRB, GDF15, EGFR, ZFYVE19, BPTF, IGHV4-38-2, RALB, DMC1, KLF2, SH2D1A, IRS2, PLCD1, CHRND, CHRNB1, RASL12,
HRAS, RGS3, PPP3CB, INHBC, RASGEF1B, UBE2R2, MAP2K5, CHRNA5, GDF6, TLR1, OS9, ATXN2, LINGO3, CHRNA2, RAD51C, PPM1L, RAB4B, CSF1R, ARL5C, RASA3, STK11, MAPK13, RAB14, RASGRP3, FMN1,
ARL1, FRMPD2, GRM8, ABI2, FRAT1, RASA4B, GRK6, RASAL1, ARF6, RGS17, CHRNA9, INPP5K, CLIC6, TAF7L, RAB12, RAB4A, UBE2D1, TGFBR1, HUNK, PTPN1, USP32, GDF2, RHOC, RYK, RHOQ,
REM1, UBE2D3, PLCL1, PPP2CA, EFNA2, PTPRB, EML4, ARL8A, RHOV, SHC1, PSMG3, TSSK4, CERS1, SKP1, PPIH, EFNB1, DSTN, RGS10, ARF4, PPP2R5B, PAK4, RAC3, PPP1CB, DERL3, TESK1,
RHOH, RASGRF1, PRKAA1, LRIT1, INPP5B, RGS13, ARF5, PTPRU, UBE2L6, ABI1, PTPN7, CHAD, CDC37, SASH3, PIK3R1, EPSTI1, TAS1R2, NTF3, LONRF2, ATIC, FKBP8, GRM4, UBE2E3, ARL4A, SHANK1,
TNK2, ALG11, RAD51B, GUCA1C, WHRN, ALG2, ANKS6, ZNF106, APC, CHKB, HSP90AA1, CBL, OCA2, PIK3CG, RGS18, GAS6, PTK2B, KIF5B, MAP2K1, CDC42, BMP3, ITSN2, CD5, ECEL1, CLIC5,
KIRREL3, SSH3, ZNF622, YWHAH, NECTIN4, KDM6B, INHBB, HTR3D, SAMD5, HERC5, PDZD7, BICC1, MAP3K6, RGS5, PDP2, PLCG2, MAPK4, ARL13B, TSSK6, GRB2, MAPK7, PTPRT, BMP6, MAP3K15, RASGRP2,
DNAJC10, CFL2, DVL3, RPL10, GRIP1, CLIC2, BMP10, GDF7, MYSM1, RIT1, UBE2T, SHC2, LEFTY2, PAG1, PTPRE, TRAF7, PPP3CC, TFG, NRROS, SFN, CHRNA10, TYK2, RGS11, PDZD11, EGF,
TSSK1B, GRM7, HSP90AB1, CRKL, RAB11A, DCTN1, MAPK3, PKM, CNKSR3, CLK1, PLCB2, GDF5, CSNK2A2, GPRC6A, PTPRZ1, UAP1L1, APC2, PPP2R5C, ALG1, CLIP4, CSNK2B, ARL9, UBE2K, MAP2K2, ABI3,
MAPK11, PIK3C2B, CYTIP, PTPRO, RRAS2, GOPC, SASH1, PPTC7, FKBP1B, RGS4, PRKAB2, ABTB1, ARF3, TAF6, DUSP6, TAMALIN, JAK1, RHOB, LSR, NGF, DVL1, IGDCC3, MYCN, RIT2, UBE2J1,
GATA4, KIF13B, TRIB3, SHC3, SAMSN1, TRAP1, IGHV3-43D, FMNL1, PTPN11, RAP1B, CDC34, UBE2G1, FKBP4, PTPN5, GRAP2, RAD51, SHANK2, FKBP11, GPN2, BMP4, PAK5, REM2, MAP3K5, RHOG, SH2D1B,
RAB39B, CHRNB4, EFNA4, PPP2R5A, GRM2, FKBP6, RAP1A, GDF3, PPP1CA, KIF16B, PPP2R5D, PLCD4, RABL2A, ZFYVE1, PLCH1, EGFLAM, TAS1R1, UAP1, AMH, CHKA, INPPL1, RAD51D, BMP8B, CAT, FKBP15,
CD247, IGF2, BMP5, PPM1K, TYRO3, STAT6, PDZK1, GYS1, RGS6, RAP2B, EYS, CTNND1, NPM1, PPP1R12C, RGS1, ALG1L1P, YWHAE, FGF19, FRAT2, PPP1CC, FRS3, PPEF1, UGP2, BAIAP2L1, C8B,
JUN, RHOBTB3, VPREB1, NEK2, RAB25, IGF1R, TSSK3, MEF2B, DERL1, FKBP14, RAB2B, ARL4D, CDC37L1, RABGEF1, NF1, CASKIN2, HELZ2, BCL3, RHEBL1, TPM3, ARL10, DLG5, UBE2A, GRIP2, UBE2O,
ARHGAP27, FRS2, BDNF, PPP3CA, HMCN2, ARL8B, PTPRK, SOS1, ARL17B, SYNJ2BP, ARL16, NTF4, KAT2A, RRAD, DNAJC27, FKBP1C, HTR3A, ILKAP, STK40, UBE2I, BNC2, PARD3, CNKSR1, PNP, PPP2R5E,
HGS, CHRNA1, INS, RAPGEF1, SYNJ2, ARL5A, AZI2, WASL

Kinase: LTK (leukocyte receptor tyrosine kinase)
